# Nance-Horan syndrome

Organism: Mus musculus
Source: Alliance of Genome Resources disease annotations
Evidence codes: IEA electronic annotation; TAS traceable author statement

A syndrome that has material basis in mutation in the NHS gene on chromosome Xp22 and is characterized by congenital cataract leading to profound vision loss, characteristic dysmorphic features and dental anomalies.

Associated genes (1):
- Nhs (NHS actin remodeling regulator): implicated, TAS (Nhs<Xcat>) PMID:7806224; TAS (Nhs<Xcat>) PMID:15081118 | implicated via orthology, IEA based on NHS (Hsa)

Identifier: DOID:0060599
Synonyms: cataract-dental syndrome; Mesiodens-Cataract syndrome; NHS; X-linked cataract, with Hutchinsonian teeth
Parent terms: is a X-linked dominant disease; is a syndrome; is a cataract; is a Tooth Abnormalities
